meiotic spindle assembly
Homo sapiens, Harmonizome dataset GO Biological Process Annotations 2025

Link: http://amigo.geneontology.org/amigo/term/GO:0090306
Set type: biological process
Association: gene-biological process associations from curated gene annotations
Measurement: association by literature curation

Genes (8):
- SKA1 (spindle and kinetochore associated complex subunit 1)
- GOLGA2 (golgin A2)
- DCAF13 (DDB1 and CUL4 associated factor 13)
- SKA3 (spindle and kinetochore associated complex subunit 3)
- SKA2 (spindle and kinetochore associated complex subunit 2)
- TUBB8 (tubulin beta 8 class VIII)
- DDB1 (damage specific DNA binding protein 1)
- PTEN (phosphatase and tensin homolog)
